microRNA set: miR-509-3p alteration of YAP1/ECM axis
Species: Homo sapiens
Database: miEAA, miRPathDB WikiPathways mature

microRNAs (12):
hsa-miR-105-5p, hsa-miR-133a-3p, hsa-miR-138-5p, hsa-miR-143-3p, hsa-miR-181a-5p, hsa-miR-200c-3p, hsa-miR-29b-1-5p, hsa-miR-29b-3p, hsa-miR-29c-3p, hsa-miR-509-3p, hsa-miR-543, hsa-miR-630
